Organism: Homo sapiens
Source: ChEA3 tissue library, fibroblast
Content: genes co-expressed with the factor in samples of this tissue

Co-expressed genes (300):
PPP2R2DP1, RP11-731C17.1, HDAC1P2, RP11-347C18.4, CTB-161M19.1, RP11-263K19.8, RP11-368M16.9, RP11-98E6.1, LAPTM4BP1, AC005307.3, RP11-459D22.1, KRTAP4-12, RP11-485C11.1, RP11-603K19.1, RPL23AP45, NT5DC4, TUBB8P5, RP11-411B10.4, RP11-48B3.2, GTF2F2P1, SNRPCP4, RP11-347H15.2, BCL11A, RP11-228M15.1, PRSS54,
RP11-3K24.2, RP11-863K10.4, ACTG1P14, RP11-549A6.1, SLC9C1, TTC9B, PPIL1, TTC41P, SCOCP1, VSIG2, FRMD5, PRIM1, DNA2, CNOT9, STYK1, RP11-212D19.4, SCUBE3, RP3-329A5.1, AC009303.3, SLC25A1P5, RP3-323K23.3, TPT1P8, MTMR7, USP31, NANP,
CTD-3193K9.1, RP11-292B8.2, VTI1BP3, HSPE1P7, ZNF215, S100A5, PRAMEF19, RP13-33H18.1, SAP18P1, TUBA5P, DET1, DNAJC3, RIBC2, GJB7, PPP2R2D, FANCM, EIF1P4, TATDN2P2, OSTCP8, CTB-152G17.5, BTF3P6, RP3-521E19.3, ETF1P1, SET, SPMIP2,
MACIR, MRPS16P2, KLRA1P, FAM86LP, ZNF98, NTF3, PPAT, CNTF, RP3-359N14.1, MTR, RP11-51C14.1, SLC35F2, STK33, CCDC89, SRPRB, MCM10, RP11-159H10.4, HAUS6P1, RP3-425C14.6, AFG1L, SRP68P1, RP11-561C5.7, HSD17B7, SAR1B, ZNF37BP,
PCNAP4, MAPK1IP1L, LYG1, RP11-728K20.1, RPP40, NEDD1, BBS4, RP11-266K4.1, ETNK1, CTD-2325K12.1, GDAP1, RP11-528A10.2, RP11-349G13.1, LDLRAD3, TBP, OR52T1P, RP11-96J15.2, WDR12, TEX30, RNFT1P3, TERF1P1, USPL1, AXL, RP11-723C11.2, PGK2,
LSM12, COPS4, RPL5P21, RWDD2B, ENPP3, DNAJC12, RP11-79P5.10, BATF3, MCTP1, TRIM24, NOG, ZDHHC4P1, AC073465.3, UBE2WP1, SNX5P1, FAM111A, RP11-63K6.5, HTR5BP, FBXO42, OXGR1, NF2, RP11-229M1.2, RGS20, RPL23AP24, RP11-474C8.5,
NAA25, IQCB1, RP11-20O24.4, RSPH1, LINC02881, PRKCH, SORD, RP5-1056L3.3, RPSAP60, KATNB1, RP4-718P11.1, LRRC55, CTC-359D24.3, EEF1B2P5, IPPK, RP11-30B1.1, NT5DC3, EI24P2, TEKT4, CCDC191, ABC13-48559800H2.1, MELK, CCP110, RP11-644F5.15, MTX1LP,
CHEK2, CDC27P2, RP11-1K3.1, SPATA9, KRT19P2, AC145212.2, NSUN7, KRTAP4-7, BORA, MMS22L, NUP93, TCERG1, NUDT12, RBBP5, PRSS16, PPIAP1, CREB1, AC159540.14, CCM2L, TMEM33, SLC30A8, RP11-22B23.1, ARL1, SNX5, SAMM50,
EAF1, CACUL1, POLD3, RP11-810O3.2, PAK1IP1, NXT2, NDC1, E2F2, NGLY1, HELLS, PFKFB2, KYAT3, RPL31P41, GYPB, YPEL5P2, NUP107, GPBP1, RP11-550A18.1, CFAP263, PHACTR2, TRIM60P14, HPN, ULBP2, RP11-368P15.1, APTX,
CASP2, PLBD1, RP11-466F5.4, EIF3IP1, RP11-428L21.2, PCDH11X, RP5-905H7.10, UCMA, PRM1, RPL12P34, SFR1, CPAP, BLM, RP11-307P22.1, PIN4P1, ZNF92, GGCT, SUPT4H1P2, PRIM2, RPS23P2, OR5P2, RPL7P39, PSME2P2, SETP1, RPL23AP62,
RPA2, NUTF2P3, WTAPP1, RP11-627K11.3, RP3-344J20.1, NR1H3, OR5P4P, ANKRD18CP, BRCA2, RP11-165N19.2, FAM117B, HNRNPA1P70, INIP, FASTKD2, RLIMP2, RPL15, MDS2, WI2-2334D6.1, RIT2, PAICS, RRM1, RFTN1P1, RP11-815J4.6, CNKSR1, EEF2KMT,
CH507-9B2.3, DIO2, LPAR2, HEATR9, BZW2, SERINC5, COQ5, HEATR5B, RP11-15H20.8, SIGLEC9, SLC5A12, NUP37, RIMKLB, MEIS1, NUDT10, TNFRSF10A, TET1, EXOSC8, PPP1CB, NBPF15, RPS4Y2, TRGV3, L1TD1, RP11-561N12.1, MTND3P1

Transcription factor: ZNF165 (zinc finger protein 165)
